# 15-hydroxyprostaglandin-D dehydrogenase (NADP+) activity

Organism: Mus musculus
Source: Gene Ontology annotations
Aspect: molecular function
Evidence codes: IEA electronic annotation; ISO sequence orthology; ISS sequence or structural similarity

Catalysis of the reaction: NADP+ + (5Z,13E)-(15S)-9-alpha,15-dihydroxy-11-oxoprosta-5,13-dienoate = NADPH + H+ + (5Z,13E)-9-alpha-hydroxy-11,15-dioxoprosta-5,13-dienoate.

Genes annotated directly (1):
- Cbr1 (carbonyl reductase 1): enables, IEA; ISS

Genes annotated directly: enables, ISO (9):
Akr1c12, Akr1cl, Akr1c21, Akr1c20, Akr1c19, Akr1c13, Akr1c14, Akr1c6, Akr1c18

Identifier: GO:0047020
Parent terms: is a oxidoreductase activity, acting on the CH-OH group of donors, NAD or NADP as acceptor
